single-strand break-containing DNA binding
Arabidopsis thaliana, Gene Ontology annotations

Binding to damaged DNA containing single-strand breaks (SSBs).

Identifier: GO:1990165
Synonyms: single-strand break-containing damaged DNA binding; SSB-containing DNA binding
Parent terms: is a damaged DNA binding
Aspect: molecular function
Evidence codes: IBA biological aspect of ancestor

Genes annotated directly (1):
- APTX (APRATAXIN-like protein): enables, IBA
